Organism: Homo sapiens
Source: Harmonizome dataset HPO Gene-Disease Associations
Set type: phenotype
Association: gene-phenotype associations by mapping disease genes to disease phenotypes
Measurement: association by data aggregation

Genes (12):
- SCN1A (sodium voltage-gated channel alpha subunit 1)
- SLC1A3 (solute carrier family 1 member 3)
- CTC1 (CST telomere replication complex component 1)
- SUOX (sulfite oxidase)
- ATP1A2 (ATPase Na+/K+ transporting subunit alpha 2)
- COL4A1 (collagen type IV alpha 1 chain)
- COL4A2 (collagen type IV alpha 2 chain)
- DOCK8 (dedicator of cytokinesis 8)
- ATP1A3 (ATPase Na+/K+ transporting subunit alpha 3)
- CACNA1A (calcium voltage-gated channel subunit alpha1 A)
- PRF1 (perforin 1)
- ADA2 (adenosine deaminase 2)

Gene set: hemiplegia
Link: http://compbio.charite.de/hpoweb/showterm?id=HP:0002301
